Organism: Danio rerio
Source: Alliance of Genome Resources disease annotations
Evidence codes: IEA electronic annotation; TAS traceable author statement

Associated genes (4):
- fgf23 (fibroblast growth factor 23): implicated via orthology, IEA based on FGF23 (Hsa)
- galnt3 (UDP-N-acetyl-alpha-D-galactosamine:polypeptide N-acetylgalactosaminyltransferase 3 (GalNAc-T3)): implicated via orthology, IEA based on GALNT3 (Hsa), Galnt3 (Mmu)
- golgb1 (golgin B1): implicated, TAS (sa11389) PMID:29093022; TAS (bsl077) PMID:29093022
- kl (klotho): implicated via orthology, IEA based on KL (Hsa), Kl (Mmu)

Disease: hyperphosphatemic familial tumoral calcinosis
A calcinosis characterized by autosomal recessive inheritance of elevated blood calcium levels and calcium phosphate crystals in cutaneous and subcutaneous tissues that has material basis in mutation in the GALNT3 gene, the FGF23 gene, or the KL gene.
Identifier: DOID:0111063
Synonyms: cortical hyperostosis with hyperphosphatemia; familial hyperphosphatemic tumoral calcinosis/hyperphosphatemic hyperostosis syndrome; familial Teutschlaender disease; HFTC; HHS; hypercalcemic tumoral calcinosis
Parent terms: is a hyperphosphatemia; is a autosomal recessive disease; is a calcinosis; is a inherited metabolic disorder
